GO term: piRNA processing
Species: Bos taurus
Database: Gene Ontology annotations
Description: A process leading to the generation of a functional piRNA. piRNAs (Piwi-associated RNAs) are a class of 24- to 30-nucleotide RNAs derived from repeat or complex DNA sequence elements and processed by a Dicer-independent mechanism.
Identifier: GO:0034587
Synonyms: piRNA biogenesis; PIWI-associated RNA biogenesis; PIWI-associated RNA processing
Parent terms: is a regulatory ncRNA processing
Child terms with annotated genes: secondary piRNA processing (2); primary piRNA processing (1)
Aspect: biological process
Evidence codes: IBA biological aspect of ancestor; IEA electronic annotation; ISS sequence or structural similarity

Genes annotated directly (8):
- DDX4 (DEAD-box helicase 4): involved in, ISS
- EXD1 (exonuclease 3'-5' domain containing 1): involved in, IBA; IEA
- FKBP6 (FKBP prolyl isomerase family member 6 (inactive)): involved in, IEA; ISS; IBA
- MAEL (maelstrom spermatogenic transposon silencer): involved in, ISS; IBA
- PIWIL2 (piwi like RNA-mediated gene silencing 2): involved in, IEA
- PNLDC1 (PARN like ribonuclease domain containing exonuclease 1): involved in, IEA
- TDRD9 (tudor domain containing 9): involved in, IEA
- TDRKH (tudor and KH domain containing): involved in, IBA; IEA

Genes annotated directly: involved in, IBA (6):
PIWIL3, TDRD7, PLD6, TDRD1, PIWIL1, TDRD6

Further genes annotated to more specific terms (1):
GTSF1
